# Toll-like receptor signaling pathway

Organism: Homo sapiens
Source: miEAA, miRPathDB KEGG mature

microRNAs (33):
hsa-miR-125a-5p, hsa-miR-126-3p, hsa-miR-139-5p, hsa-miR-143-3p, hsa-miR-145-5p, hsa-miR-146a-5p, hsa-miR-146b-5p, hsa-miR-155-5p, hsa-miR-196b-5p, hsa-miR-19a-3p, hsa-miR-203a-3p, hsa-miR-21-5p, hsa-miR-223-3p, hsa-miR-29a-3p, hsa-miR-29b-3p, hsa-miR-3134, hsa-miR-34a-5p, hsa-miR-365a-3p, hsa-miR-381-5p, hsa-miR-422a, hsa-miR-451a, hsa-miR-4783-5p, hsa-miR-503-5p, hsa-miR-542-3p, hsa-miR-550a-3p,
hsa-miR-625-3p, hsa-miR-668-3p, hsa-miR-6853-5p, hsa-miR-7-5p, hsa-miR-708-5p, hsa-miR-8056, hsa-miR-887-3p, hsa-miR-9-3p
